Gene set: PMC8160578-JCB 202009147 TableS4.xlsx-FOXM1 targets-Genes N 696 FOXM1
Species: Homo sapiens
Database: Enrichr library Rummagene transcription factors
Study: PMC8160578
Set type: gene sets mined from supplementary tables of open-access papers
Resource: https://rummagene.com/

Genes (639):
OPA1 AKAP11 CDCA2 TTC9C RNF26 SGO1 TCTN3 NCAPG GSK3B TMEM94 ZCCHC3 GORASP2 ARRDC3 SLC7A11 UTP3 VIRMA RBM17 KIF4B INO80C TMPO NUSAP1 ZBTB7B TMEM242 MARCKS NMBR
SUN2 ZWINT HNRNPK CCNB2 SP2 ATF6 H4C5 HNRNPUL1 TARDBP DHX8 C2CD5 FRA10AC1 LUC7L2 SFPQ JUP PIM3 SSBP2 RDX ITGB3BP TXNIP NDE1 CDCA8 STIL KIF20B H4C9
FZR1 FBXO5 RBBP5 RBSN FAM110A TIPE1 H1-4 TGIF1 BUB1 ZNF689 PPP1R10 RGL2 TIMM9 CDC25B CCNB3 CDK1 DKC1 RHEB P4HB CCDC88A STK17B FZD2 SS18 DCLRE1C KIFC1
STT3B PKM ITPRIP CCNI RFFL HDGF CNEP1R1 E2F6 ATF4 CKAP2L CLTC INTS5 NADK USP13 PHF19 ELK4 GPR3 BFSP1 PIKFYVE OGT ATR MTF2 SLC39A3 DCAF7 EIF4E
NAPA INTS10 PTMA NRAS H1-2 TUBA1C FOXN2 RBM39 OXR1 H4C3 CDKN2C BRD2 PPM1B BEND6 RGS3 ATAD3C WDR74 H2BC13 MDM2 FAM53C CCNG2 INTS14 TICRR DHRS3 RTKN2
ANKRD28 SMAD3 RNFT2 KMT5A NFE2L2 NUCKS1 SLC9A1 DIAPH3 YY1AP1 MAZ ZNF367 CLDN14 CKAP5 HSP90B2P STX16 TTC21B HAGH LIMA1 KIF14 BRWD1 AURKB ARL6IP1 NET1 DPY19L4 NFKB2
TMA16 TAGLN2 DUSP10 CFLAR UCP2 TTK LMNB1 SNRNP200 KIF18B COL1A1 IP6K2 HES1 ID3 ILF2 HNRNPA2B1 H3-5 DNM2 CKS1B PHACTR4 PLEKHH3 KIF15 UBXN11 ARL4A DDX23 NUDT6
TBL1X NUP35 KIF2C CNIH4 MGRN1 PAK4 SRSF5 MXD3 TMEM260 UHRF2 H4C8 GADD45G PTTG1 TDP1 PPP6R1 TMEM9 KNSTRN RFWD3 YTHDF2 HJURP TEDC1 NABP2 DYRK1A PFKM NEURL1B
AKIRIN2 ZC3H10 CFAP54 MKI67 PHTF2 ACTR3 KATNB1 HSP90B1 HP1BP3 YJU2 DDX5 CEP192 REEP4 PSMA1 H4C16 ATAD3B MAGI1 RPS8 IPO4 GRK6 RBL1 PFDN4 TAF15 FBXO34 CFAP43
BABAM1 RRBP1 GAS2L1 ATAD3A KPNB1 EIF3F INCENP GIN1 LRRFIP2 MAN2C1 EIF4A2 SF3A3 CNOT1 CMC2 KLF6 SRRT OTUD7B ADAMTSL5 USP3 HYLS1 PRR11 SMC4 NFKBIA FLCN PIF1
NDUFS7 MCL1 GABARAP RACGAP1 HMMR RAB13 SRSF1 VPS26C YBEY MDC1 TANK SEMA4C HMGB3 RBM28 TUBB XXYLT1 TEPSIN PPP2R5C KBTBD2 NFATC4 SLC60A2 TBL1Y UBE2C CIP2A CAPS2
CALM2 ID1 BIRC5 TAF5 DUSP2 BMAL1 RNF44 CENPA WDR31 H2BC5 MIS18BP1 ESPL1 VANGL1 RARG PLEKHG2 SNIP1 CENPU CD164 ARHGEF12 LBR LNP1 SCLT1 PTTG3P MED23 CDK5RAP2
PDK2 KDSR WNK1 COPS4 DRAP1 ATXN1 GLCCI1 GEM H4C2 MDM4 RASSF3 FAM133B RFC3 BPNT1 PUS10 MGME1 USP1 DAXX JPT1 USP30 NCAPD2 DSTYK ING3 TET3 NEK2
E2F7 RTTN NUF2 NDC80 SEMA3C LMO7 PIAS1 TMEM245 H2AX HNRNPR TSLIG3B TROAP PNRC2 CEP120 DEPDC1 CEP152 KIF18A G2E3 SPRED2 FAM222A EEF1D PRC1 NUP54 METTL13 PRIM2
IER5 MRPL3 KBTBD4 ZFP36L1 NFYB BORA POU2F1 CDK2AP2 SAPCD2 CENPF GABPB2 MAPK1IP1L RAB8A CLPB CNOT6 WDR62 ARMC1 SACK1D HIVEP1 DTYMK H4C1 ZBTB5 KRR1 DLGAP5 DBF4
KRT8 SEMA4B APOLD1 SMC3 GGA1 CEP55 POLG CDCA3 BUB1B EEF1A1P5 ACTB ODF2 YJU2B CKS2 SMIM14 ZFAND6 XPO1 PTMS SPC25 CKAP2 ANP32E CEP70 FOXK2 MYL12A STAT1
ARID1A RFX1 CDKN2D COMTD1 MATR3 ZCCHC8 SGPL1 QSER1 SMARCD2 CCNC UNK SRF TACC3 ZMYND8 VIM SKIL JUND HASPIN NLK BHLHE40 RPN2 ZNF687 NPLOC4 ARF6 CEP89
MAFB OSR2 RRP15 GPSM2 CDKN1B GABPB1 EIF3B NUMA1 ATF7IP INSIG1 PIK3R3 COX8A KIF24 RRM2 REXO4 EEIG2 MCM4 DCLRE1B KIF20A RPF1 ASH2L CCNA2 TUBB4B ATXN1L TTF2
H3C14 SEPHS1 ASXL1 PHLDA1 NDUFA2 JADE1 LRP6 ANKRD13D PIMREG PSMD3 CHEK2 CIT MEF2D H3C15 E2F8 BNIP1 LRATD2 CCDC13 KIF4A TCERG1 PCBD2 UBC VIPR1 LZTS2 CDKN3
DNAJB4 WWOX TOP2A PABIR2 KIF11 CYP20A1 ZC3H6 USP6 TNFRSF12A ZNF76 HSPA13 ANLN ASPM DEPDC1B HAUS8 GTSE1 JMJD1C GAS2L3 PDE4A FAM133A H2BC11 ARID2 H2AZ2 EXPH5 CBX4
NFIA GPANK1 WEE1 CDC25C RARA DNAJB2 LNPEP E2F3 MAPK6 EZH2 TCF12 ZFP62 NAV2 H4C15 ECT2 PTTG2 TLNRD1 RAD21 H4C6 SREK1 CENPE H3C13 SGO2 SF3B3 H2AC4
CCNB1 MAML3 SPAG5 CNTRL TPX2 HEXIM1 TRAF4 POFUT3 WBP1 FNDC3B CENPC ZNF688 NCOR2 EIF2D PIM1 TK1 FOS LRPPRC PRR14 HHIPL1 H2AC8 SIPA1L1 PTGR3 STAG1 H4C11
CITED2 MNT ATAD2 RWDD1 PNN UBE2T ADAT2 IRF2BPL MIDEAS H3-3A STK35 MYL12B MTFR2 ZNF24 ZNF219 CENPL MEMO1 GBA1 H4C12 PBK PARPBP HMGN2 ENC1 LGALS1 LSM5
ZBTB45 CTNNB1 KPNA2 PLK1 ADNP GEN1 CHAMP1 SMS WDR81 ARHGEF39 DNAJB14 PRPF18 RCCD1 CDC20 COMMD2 CDK19 GTF3C5 JARID2 EEF1A1 HMGB2 BAZ2A TNPO1 CYREN KIF23 IGF2BP3
DPP9 ZCCHC4 ZDHHC20 MAD2L1BP TMBIM6 EFCAB11 BTBD10 CCNF UBE2S SACM1L RPS12 AP3S2 H4C14 PDE8A MTMR14 RBM47 DRG2 DDIT4 NEIL3 MYBL1 TMEM205 GON4L RFX7 HCCS ATL2
SKA3 UHRF1 CTDSP2 TCF3 USP32 RSRC1 H4C13 NCAPH DNAH2 KIF22 BAZ2B UBALD2 PNRC1 H4C4
